# GO0009062 fatty acid catabolic process

Organism: Mus musculus
Source: miEAA, miRWalk GO mature

microRNAs (4):
mmu-miR-149-5p, mmu-miR-155-5p, mmu-miR-15a-5p, mmu-miR-324-3p
